GO term: mitochondrial calcium ion transmembrane transport
Species: Macaca mulatta
Database: Gene Ontology annotations
Description: The process in which a calcium ion (Ca2+) is transported across a mitochondrial membrane, into or out of the mitochondrion.
Identifier: GO:0006851
Synonyms: mitochondrial calcium transport
Parent terms: is a calcium ion transmembrane transport
Child terms with annotated genes: calcium import into the mitochondrion (11); calcium export from the mitochondrion (4)
Aspect: biological process
Evidence codes: IBA biological aspect of ancestor; IEA electronic annotation

Genes annotated directly (3):
- LETM1 (leucine zipper and EF-hand containing transmembrane protein 1): involved in, IBA; IEA
- LETM2 (leucine zipper and EF-hand containing transmembrane protein 2): involved in, IBA
- SLC25A23 (solute carrier family 25 member 23): involved in, IEA; IBA

Genes annotated directly: involved in, IEA (10):
GHITM, MCU, MCUR1, MICU1, MICU2, MICU3, SLC25A12, SLC8A3, SLC8B1, SMDT1

Further genes annotated to more specific terms (4):
AFG3L2, MAIP1, MCUB, TMEM65
